# GRB7 events in ERBB2 signaling

Organism: Homo sapiens
Source: miEAA, miRPathDB Reactome mature

microRNAs (7):
- hsa-miR-125a-5p
- hsa-miR-125b-5p
- hsa-miR-199a-5p
- hsa-miR-205-5p
- hsa-miR-22-3p
- hsa-miR-301a-5p
- hsa-miR-331-3p
